GOBP_POSITIVE_REGULATION_OF_CIRCADIAN_SLEEP_WAKE_CYCLE_SLEEP
Mus musculus, MSigDB 2026.2.Mm, GO biological process

positive regulation of circadian sleep/wake cycle, sleep

Exact source: GO:0045938

Members (14):
Opn4 Ptger2 Ghrh Adora2a Ptger3 Uts2r Alb Ghrhr Uts2 Mtnr1b Ghrl Casp1 Pmch Ptger4
